Gene set: GOBP_POSITIVE_REGULATION_OF_MYOBLAST_PROLIFERATION
Species: Homo sapiens
Database: MSigDB 2026.2.Hs, GO biological process
Description: positive regulation of myoblast proliferation
Exact source: GO:2000288

Members (8):
ATF2, GATA6, KCNA5, MEGF10, MEIS2, MIR199A1, PPARD, SOX15
